3'-5' RNA helicase activity (GO:0034458)
Drosophila melanogaster, FlyEnrichr library GO Molecular Function 2018

Set type: genes annotated to a Gene Ontology molecular function

Genes (14):
CG32533, bgcn, Prp16, spn-E, kz, ath, mle, CG3225, l(2)37Cb, CG1582, Rhau, Dhx15, CG8915, pea
